Compound: FASCAPLYSIN
Species: Homo sapiens
Database: Probes & Drugs

Targets (8):
- CCND1 (cyclin D1): biochemical pActivity 6.42; cellular pActivity 6.26
- CDK4 (cyclin dependent kinase 4): inhibitor; biochemical pActivity 6.46
- REP: biochemical pActivity 5.0
- CDK6 (cyclin dependent kinase 6): biochemical pActivity 5.47
- CDK5 (cyclin dependent kinase 5): biochemical pActivity 4.7
- ACHE (acetylcholinesterase (Yt blood group)): biochemical pActivity 5.82
- CDK5R1 (cyclin dependent kinase 5 regulatory subunit 1): biochemical pActivity 4.7
- BCHE (butyrylcholinesterase): biochemical pActivity 4.05
